Signaling downstream of RAS mutants
Homo sapiens, Harmonizome dataset Reactome Pathways 2024

Link: https://reactome.org/PathwayBrowser/#/R-HSA-9649948
Set type: pathway
Association: protein-pathway associations from curated pathways
Measurement: association by literature curation

Genes (45):
- ACTB (actin beta)
- ACTG1 (actin gamma 1)
- APBB1IP (amyloid beta precursor protein binding family B member 1 interacting protein)
- ARAF (A-Raf proto-oncogene, serine/threonine kinase)
- ARRB1 (arrestin beta 1)
- ARRB2 (arrestin beta 2)
- BRAF (B-Raf proto-oncogene, serine/threonine kinase)
- BRAP (BRCA1 associated protein)
- CALM1 (calmodulin 1)
- CAMK2A (calcium/calmodulin dependent protein kinase II alpha)
- CAMK2B (calcium/calmodulin dependent protein kinase II beta)
- CAMK2D (calcium/calmodulin dependent protein kinase II delta)
- CAMK2G (calcium/calmodulin dependent protein kinase II gamma)
- CNKSR1 (connector enhancer of kinase suppressor of Ras 1)
- CNKSR2 (connector enhancer of kinase suppressor of Ras 2)
- CSK (C-terminal Src kinase)
- FGA (fibrinogen alpha chain)
- FGB (fibrinogen beta chain)
- FGG (fibrinogen gamma chain)
- FN1 (fibronectin 1)
- HRAS (HRas proto-oncogene, GTPase)
- IQGAP1 (IQ motif containing GTPase activating protein 1)
- ITGA2B (integrin subunit alpha 2b)
- ITGB3 (integrin subunit beta 3)
- JAK2 (Janus kinase 2)
- KRAS (KRas proto-oncogene, GTPase)
- KSR1 (kinase suppressor of ras 1)
- KSR2 (kinase suppressor of ras 2)
- MAP2K1 (mitogen-activated protein kinase kinase 1)
- MAP2K2 (mitogen-activated protein kinase kinase 2)
- MAP3K11 (mitogen-activated protein kinase kinase kinase 11)
- MAPK1 (mitogen-activated protein kinase 1)
- MAPK3 (mitogen-activated protein kinase 3)
- MARK3 (microtubule affinity regulating kinase 3)
- NRAS (NRAS proto-oncogene, GTPase)
- PEBP1 (phosphatidylethanolamine binding protein 1)
- PHB1 (prohibitin 1)
- RAF1 (Raf-1 proto-oncogene, serine/threonine kinase)
- RAP1A (RAP1A, member of RAS oncogene family)
- RAP1B (RAP1B, member of RAS oncogene family)
- SRC (SRC proto-oncogene, non-receptor tyrosine kinase)
- TLN1 (talin 1)
- VCL (vinculin)
- VWF (von Willebrand factor)
- YWHAB (tyrosine 3-monooxygenase/tryptophan 5-monooxygenase activation protein beta)
